Organism: Homo sapiens
Source: Harmonizome dataset GO Cellular Component Annotations 2015
Set type: cellular component

Genes (464):
RRAS2, CDC42, LPXN, AHI1, SH3KBP1, IQGAP1, PARVG, RRAS, YWHAE, ARPC2, PDGFRB, RSU1, RPS11, PTPRM, G3BP1, HYOU1, PIP5K1A, CASS4, GNA13, RPL38, RPL30, ARF1, ARPC5, KDM4B, ACTR2,
RPL6, TPM4, DPP4, ARPC3, RPS3, DAB2, MYH6, HSPB1, ESAM, FLT1, ITGA7, RPL37A, AFAP1, EVPL, FAT2, ACTN3, PTK2, ITGB1BP1, FBLIM1, CAT, LIMK1, SORBS3, MYH9, RHOB, DSG4,
TRIOBP, FES, PKP2, RPS29, PKP3, RND1, KRAS, GRK5, TNS2, EFNB2, ATAT1, SHROOM3, HCK, PPP1CB, ITGA4, NCSTN, PPFIBP1, PAK1, TADA1, LMLN, CAPN1, RPS8, CD99L2, PCBP2, SMPX,
RAB21, RDX, VASP, PLAUR, CD59, C2CD4B, ALCAM, ADAM15, JAM3, YES1, PEAK1, EVL, CXADR, SYNM, SDC1, SYNPO2, MYO1E, DLG5, ENAH, RPL4, RND3, VCL, GAK, PERP, SENP1,
PAK4, SCARB2, EPHA2, TJP2, XIRP1, CORO1C, PI4KA, DSG1, PPP1R12A, ENG, FHL1, STX16, TNS1, PDLIM1, FERMT2, COP1, SVIL, LAP3, BCAR1, JAK1, ATP6V0C, KIFC3, APBB1IP, CSPG4, ITGA1,
VEZT, CSRP2, ADAM17, RPS16, ASAP3, ACTN2, CFL1, CTNNA3, BSPRY, ITGA11, TNS3, NEDD9, TRIP6, ANKAR, ZNF185, CNN3, MRC2, LPP, IRF2, TMEM204, HSPA5, GRB7, TLN2, LRP1, FZD2,
ARHGAP22, DSG3, CHP1, DSG2, CNN2, ZYX, ACTB, OPRM1, FLNC, OXTR, EBAG9, GSN, SLC9A1, PDLIM2, GNA12, PTK7, AJUBA, GNB2, CAP1, SRP68, NEXN, UBA1, ARHGAP31, EPB41L2, PXN,
MSN, PTPRK, DCAF6, HSPG2, PRKAR2A, TES, ITGB3, FGFR3, ARHGAP24, ADGRE5, HACD3, RPS15, PALLD, EZR, SCRIB, TBCD, GIT2, IGF2R, CD46, CYFIP1, ITGB5, DDR2, TGM1, LIMS2, GDI2,
NRAP, CD151, ITGA2B, APC, PRUNE1, EHD3, PPL, CD99, SPTAN1, DOCK7, ARHGEF2, PARD3, CDH2, HSPA9, PLEKHA7, RPS5, B4GALT1, SDC4, ICAM1, RPLP2, RPL7A, PDLIM7, RPL8, LAMTOR3, FLRT2,
CTNND1, CLTC, ATP6V0A2, TGM2, PPP1CC, ANXA6, NHERF2, FAP, TNS4, CTNNA2, FLNB, CTNNA1, CDH1, YWHAZ, KIF23, DSC2, TLN1, ADAM10, ACTR3, FERMT1, PARVB, CAMSAP3, ARPC1B, PIP5K1C, NECTIN1,
RPS7, MAPK1, STARD8, SNTB2, RPS2, NHS, YWHAQ, CORO1B, ZNF384, SMAD7, PNN, CDH3, ACTN4, CAPN5, FBLN7, PLPP3, DES, RPL31, DNM2, ANXA1, TJP1, RPL12, PGM5, DSC1, FAT1,
RAB10, PPFIA1, S100A7, RPS10, ARF6, HNRNPK, DIXDC1, TRPV4, MTSS1, RPL22, NECTIN2, FZD1, RPS3A, CD9, ITGA2, DAG1, MCAM, SRCIN1, PPIB, NUMB, CNN1, CDH13, MPP7, LIG4, RPL10A,
SORBS1, MPZL1, ILK, ANXA5, CD44, DSP, PPIA, NUP214, PROCR, JCAD, PTK2B, LMO7, CTNNB1, LIMS1, AKAP12, ARHGAP4, MPRIP, CD81, LAYN, ITGA6, NFASC, RPS18, AHNAK, DST, REXO2,
CALR, MYH7, NECTIN4, AIF1L, RPLP0, L1CAM, RPL27, PKP1, PNMA1, MAP2K2, ARHGEF7, TSPAN9, EGFR, NOX4, LIMA1, SLC4A2, RPL23, PDCD6IP, PLEC, MME, NIBAN2, FLOT1, JUP, SYNE2, MAPK3,
NEURL2, PIANP, RPL18, WNK3, CTTN, TNC, TWF1, NDRG1, ITGA3, CSRP1, ITGA5, CDC42EP1, WTIP, ADAM9, RHOA, DSC3, FHL2, TNK2, AFDN, CAV1, ITGA8, RPS13, GJA1, ADD1, NPM1,
RPL5, RPS4X, FHL3, RAC1, SDCBP, PPP1R9B, CAPN2, LCP1, TEK, NF2, PKP4, RPL9, PFN1, KAZN, RAC2, RPLP1, CDH5, VIM, NRP1, LIMD1, NPHP1, MMP14, TSPAN4, PDPK1, ACTN1,
RPL3, FMN1, B2M, HSPA8, CDSN, PDIA3, SHROOM2, NECTIN3, P4HB, SPTBN4, DLC1, MARCKS, SNAP23, RPS14, PABPC1, NCKAP1, AJAP1, BSG, MDC1, ZFYVE21, HMGA1, MISP, SPRY4, RHOG, THY1,
FLOT2, RHOU, KIF22, AATF, CIB2, RALA, SNTB1, FLII, PTPRC, CAV2, RPL7, RPL19, CTNND2, MAP2K1, TGFB1I1, RPS17, RPL13A, PVR, CASK, ARPC5L, EPB41L5, LASP1, HSP90B1, YWHAB, ITGB1,
ITGAV, GIT1, RPS19, ACTC1, FOCAD, ARHGAP26, SCARF2, YWHAG, PARVA, RPS9, FLNA, PLAU, SSX2IP, PACSIN2

Set: anchoring junction
A cell junction that mechanically attaches a cell (and its cytoskeleton) to neighboring cells or to the extracellular matrix. (Gene Ontology, GO_0070161)
Link: http://amigo.geneontology.org/amigo/term/GO:0070161
